GO term: IMP salvage
Species: Gallus gallus
Database: Gene Ontology annotations
Description: Any process which produces inosine monophosphate from derivatives of it, without de novo synthesis.
Identifier: GO:0032264
Parent terms: is a IMP biosynthetic process; is a purine ribonucleotide salvage
Aspect: biological process
Evidence codes: IBA biological aspect of ancestor; IEA electronic annotation

Genes annotated directly (1):
- LOC769866 (hypoxanthine-guanine phosphoribosyltransferase-like): involved in, IBA

Genes annotated directly: involved in, IEA (5):
AMPD2, HPRT1, AMPD3, AMPD1, APRT
